Organism: Nakaseomyces glabratus CBS 138
Source: Gene Ontology annotations
Aspect: molecular function
Evidence codes: IEA electronic annotation

Genes annotated directly (1):
- CAGL0C02783g: enables, IEA

GO term: DNA topoisomerase type II (double strand cut, ATP-hydrolyzing) activity
Catalysis of a DNA topological transformation by transiently cleaving a pair of complementary DNA strands to form a gate through which a second double-stranded DNA segment is passed, after which the severed strands in the first DNA segment are rejoined, driven by ATP hydrolysis. The enzyme changes the linking number in multiples of 2.
Identifier: GO:0003918
Synonyms: DNA topoisomerase type II activity
Parent terms: is a DNA topoisomerase activity; is a ATP-dependent activity, acting on DNA
